arginine N-methyltransferase activity
Danio rerio, Gene Ontology annotations

Enables the transfer of a methyl group from S-adenosyl-L-methionine to an amino group of an arginine residue.

Identifier: GO:0016273
Parent terms: is a N-methyltransferase activity; is a S-adenosylmethionine-dependent methyltransferase activity
Child terms with annotated genes: protein-arginine N-methyltransferase activity (9)
Aspect: molecular function
Evidence codes: IDA direct assay; IMP mutant phenotype

Genes annotated directly (2):
- prmt1 (protein arginine methyltransferase 1): enables, IDA PMID:21214862
- prmt8b (protein arginine methyltransferase 8b): enables, IDA PMID:23554853; IMP PMID:23554853

Further genes annotated to more specific terms (7):
carm1l, prmt2, mettl23, prmt6, ndufaf7, prmt7, carm1
